Phenotype: Preeclampsia
Organism: Homo sapiens
Source: Human Phenotype Ontology gene annotations
Pregnancy-induced hypertension in association with significant amounts of protein in the urine.
Identifier: HP:0100602
Synonyms: Pre-eclampsia
Parent terms: is a Toxemia of pregnancy

Genes with this phenotype in their diseases (22):
- LBR (lamin B receptor): Greenberg dysplasia (ORPHA:1426, frequent)
- NR1H4 (nuclear receptor subfamily 1 group H member 4): Intrahepatic cholestasis of pregnancy (ORPHA:69665, occasional)
- PPARG (peroxisome proliferator activated receptor gamma): PPARG-related familial partial lipodystrophy (OMIM:604367)
- DHPS (deoxyhypusine synthase): neurodevelopmental disorder with seizures and speech and walking impairment (OMIM:618480, 1/5)
- EP300 (EP300 lysine acetyltransferase): Rubinstein-Taybi syndrome due to EP300 haploinsufficiency (OMIM:613684, occasional)
- ATP8B1 (ATPase phospholipid transporting 8B1): Intrahepatic cholestasis of pregnancy (ORPHA:69665, occasional)
- HBA1 (hemoglobin subunit alpha 1): Hemoglobin Bart's fetalis syndrome (ORPHA:163596, frequent)
- HELLPAR (HELLP associated long non-coding RNA): HELLP syndrome (ORPHA:244242, frequent)
- ABCB11 (ATP binding cassette subfamily B member 11): Intrahepatic cholestasis of pregnancy (ORPHA:69665, occasional)
- CFI (complement factor I): HELLP syndrome (ORPHA:244242, frequent)
- CORIN (corin, serine peptidase): preeclampsia/eclampsia 5 (OMIM:614595)
- F5 (coagulation factor V): thrombophilia due to activated protein C resistance (OMIM:188055)
- CYP11B1 (cytochrome P450 family 11 subfamily B member 1): Familial hyperaldosteronism type I (ORPHA:403, occasional)
- HBA2 (hemoglobin subunit alpha 2): Hemoglobin Bart's fetalis syndrome (ORPHA:163596, frequent)
- FDXR (ferredoxin reductase): Optic atrophy-ataxia-peripheral neuropathy-global developmental delay syndrome (ORPHA:543470, occasional)
- ABCB4 (ATP binding cassette subfamily B member 4): Intrahepatic cholestasis of pregnancy (ORPHA:69665, occasional)
- STOX1 (storkhead box 1): Preeclampsia/Eclampsia 4 (OMIM:609404)
- SLC25A20 (solute carrier family 25 member 20): Carnitine-acylcarnitine translocase deficiency (ORPHA:159, occasional)
- CFH (complement factor H): HELLP syndrome (ORPHA:244242, frequent)
- CD46 (CD46 molecule): HELLP syndrome (ORPHA:244242, frequent)
- CYP11B2 (cytochrome P450 family 11 subfamily B member 2): Familial hyperaldosteronism type I (ORPHA:403, occasional)
- ADGRG6 (adhesion G protein-coupled receptor G6): lethal congenital contracture syndrome 9 (OMIM:616503, 1/4)
